Curated Gene Ontology annotations of one organism
Evidence codes: ISS sequence or structural similarity

mitochondrial inner membrane (cellular component, GO:0005743)
- COII (Cytochrome c oxidase subunit 2): located in, ISS

cytochrome-c oxidase activity (molecular function, GO:0004129)
- COII: enables, ISS

Organism: Apis koschevnikovi
